# negative regulation of granulosa cell proliferation

Organism: Bos taurus
Source: Gene Ontology annotations
Aspect: biological process
Evidence codes: IMP mutant phenotype

Any process that stops, prevents or reduces the frequency, rate or extent of granulosa cell proliferation.

Genes annotated directly (1):
- LOC100126230 (JY-1): involved in, IMP (has input Follicle stimulating hormone) PMID:17978182

Identifier: GO:1904196
Synonyms: down regulation of granulosa cell proliferation; down-regulation of granulosa cell proliferation; downregulation of granulosa cell proliferation
Parent terms: is a negative regulation of epithelial cell proliferation; is a regulation of granulosa cell proliferation
Regulates: negatively regulates granulosa cell proliferation
